Organism: Rattus norvegicus
Source: Alliance of Genome Resources disease annotations
Evidence codes: IEA electronic annotation

Associated genes (13):
- Edn1 (endothelin 1): marker via orthology, IEA based on EDN1 (Hsa)
- Muc5ac (mucin 5AC, oligomeric mucus/gel-forming): marker via orthology, IEA based on MUC5AC (Hsa)
- Gstm2 (glutathione S-transferase mu 2): implicated via orthology, IEA based on GSTM1 (Hsa)
- Prss56 (serine protease 56): implicated via orthology, IEA based on Prss56 (Mmu)
- Hgf (hepatocyte growth factor): implicated via orthology, IEA based on HGF (Hsa)
- Mmp9 (matrix metallopeptidase 9): implicated via orthology, IEA based on MMP9 (Hsa)
- Tfap2b (transcription factor AP-2 beta): implicated via orthology, IEA based on Tfap2b (Mmu)
- Apoe (apolipoprotein E): implicated via orthology, IEA based on APOE (Hsa)
- Gstm1 (glutathione S-transferase mu 1): implicated via orthology, IEA based on GSTM1 (Hsa)
- Cat (catalase): implicated via orthology, IEA based on CAT (Hsa)
- Nos3 (nitric oxide synthase 3): implicated via orthology, IEA based on NOS3 (Hsa)
- Mthfr (methylenetetrahydrofolate reductase): implicated via orthology, IEA based on MTHFR (Hsa)
- Loxl1 (lysyl oxidase-like 1): implicated via orthology, IEA based on LOXL1 (Hsa)

Further genes annotated to more specific terms (4):
- Acvr1 (activin A receptor type 1)
- Anapc2 (anaphase promoting complex subunit 2)
- Col18a1 (collagen type XVIII alpha 1 chain)
- Myrf (myelin regulatory factor)

Disease: angle-closure glaucoma
A glaucoma characterized by closure of the anterior chamber angle such that aqueous outflow is blocked and the intraocular pressure becomes inappropriately elevated leading to optic nerve damage and visual field loss. Angle-closure glaucoma has symptom progressive peripheral vision loss, decreased vision, and pain, redness, and headache in acute cases. Angle closure glaucoma can be caused by anatomically narrow angle, injury to the trabecular meshwork, and injuries to the anterior chamber, such as neovascularization and uveitis.
Identifier: DOID:13550
Synonyms: ACG - angle-closure glaucoma; angle closure glaucomas; closed-angle glaucoma; Narrow-Angle Glaucoma; Narrow-Angle Glaucomas; narrow cleft glaucoma
Parent terms: is a glaucoma
Child terms with annotated genes: primary angle-closure glaucoma (4)
